# voltage-gated calcium channel activity involved SA node cell action potential

Organism: Canis lupus familiaris
Source: Gene Ontology annotations
Aspect: molecular function
Evidence codes: IEA electronic annotation

Enables the transmembrane transfer of a calcium ion by a voltage-gated channel across the plasma membrane of an SA node cardiac muscle cell that contributes to the depolarization phase of an action potential. A voltage-gated channel is a channel whose open state is dependent on the voltage across the membrane in which it is embedded.

Genes annotated directly (1):
- CACNA1D (calcium voltage-gated channel subunit alpha1 D): enables, IEA

Identifier: GO:0086059
Synonyms: voltage-gated calcium channel activity involved in SA node cardiac muscle cell action potential; voltage-gated calcium channel activity involved in SAN cardiac muscle cell action potential; voltage-gated calcium channel activity involved in sinoatrial node cardiac muscle cell action potential
Parent terms: is a voltage-gated calcium channel activity involved in cardiac muscle cell action potential
